Organism: Homo sapiens
Source: ENCORI (starBase), predicted sites supported by Argonaute CLIP-seq

Targets (422):
PXMP4, LBH, BRMS1L, COPS4, SETD3, SUN1, TLX3, LANCL1, MTX3, SLC25A24, CCDC71L, SDC1, BICD2, FZD5, GNA12, PGM2L1, CXCL11, CRLF3, TMEM86B, NUP155, TOMM5, ZDHHC3, RGL1, LTBP1, PLXND1,
TMEM38B, NOTCH2, ZXDB, ATG9A, EIF2S2, SLC37A3, VCL, MAGEH1, SULT4A1, FAM199X, ONECUT2, DICER1, AL049844.1, FRY, PRMT6, DHCR24, C19orf47, SURF4, SMARCD1, TBC1D14, MED1, IL15, DCTN4, H2AX, CDK17,
WDR45B, HLTF, RBCK1, DUSP3, PPP1CB, QDPR, DTD2, OSBPL11, CLSTN1, SOWAHC, BEND3, PSMD13, ZMAT3, MAP3K12, PPP1R14C, GUCY1B1, USP25, SLK, TUBA1A, SETD1B, WSB1, NEURL4, ELOVL4, PPP4C, JCAD,
MFN1, USP37, PDP1, RAB3C, BCL2L2-PABPN1, SIN3B, ITSN1, APLN, TRIB1, AGO2, RPL17-C18orf32, SH3PXD2A, RPS6KA3, PHF13, HAPSTR1, IGF2BP1, FOXP1, UBE2J1, DDHD1, NRXN3, CREBZF, FN3KRP, GSK3A, GOLIM4, UNK,
CAPRIN1, CRKL, ATP2B1, TMEM69, AMMECR1L, SLC39A14, ATP2A2, BMPR2, KLF3, HNRNPUL1, CDC50A, RGS2, ARHGAP12, KLHL9, H1-0, FAF2, LITAF, URM1, DIABLO, COL5A1, TINAGL1, C18orf32, SFRP1, MME, CCDC127,
TTYH3, ARAF, IPPK, NPTN, DGKI, TIMCC, ERBB4, TP53INP1, ENAH, AC068946.2, QSER1, PAFAH1B1, ETNK1, ZNF69, CYP26B1, FAM89A, DCAF15, TMEM245, GRPEL1, SAMTOR, CPNE3, CEBPB, FUBP3, CALM1, LDLRAP1,
SERBP1, LRRC47, YBX3, BCAT2, CMIP, KLHL17, ZCCHC14, CAPZA1, GNAQ, SRGAP1, SPATA2, ACAP2, LNPK, TBK1, CELF1, EHMT1, DLX1, SPTBN2, VEZF1, MAVS, C6orf89, HOXD8, ZNF362, ZNF700, CRIM1,
RMND5A, SLC37A4, ANKLE2, ALCAM, SDC4, HOXB3, AC000093.1, APMAP, IST1, ACSL3, WDFY1, PI4KB, ZNF264, CHST3, CEP350, ZNF148, PLOD2, ATG16L1, SNX27, CDK6, IFFO2, FLNB, BABAM2, TOR1AIP1, DOCK1,
ICMT, MYLIP, SOX4, EI24, DPY19L4, PABPN1, MAX, ARPC2, ZBTB34, NPTX1, UBE4B, TAGLN2, TBR1, MCL1, ZNF561, EEIG1, NCLN, B4GALT6, USP42, UBAP2, TNFRSF10B, MFAP3, JAM2, CTDSP2, STARD7,
FNIP2, TMC7, CLASP2, NFIA, IGF2R, MORF4L2, SGPP1, ATP11B, PWWP2A, ISCA1, LPP, TIMM10B, NUP153, MYL12A, ARHGEF12, ZNF275, AL138752.2, ADAM9, FOXF1, MARK3, SEPTIN7, GET4, SLC22A23, CPSF4, QKI,
TRAPPC10, TENT4A, EGR1, TGOLN2, AMMECR1, TIMM21, BROX, MFAP1, PSME3, ANKRD17, TJAP1, CASTOR1, PDE4A, RSAD1, AP1G1, SLC5A3, EPG5, ARL8B, USP31, ZBTB35, MOSMO, AC008770.2, ZNF624, PLAGL2, CHD1,
UBXN8, SBDS, CASTOR2, RDH10, CDK12, TJP1, ZCCHC8, SPRING1, TADA2B, BEX3, AC004997.1, PIK3CB, GLYR1, SMC1A, KDM5B, TMEM101, ZNF253, NAV1, PPP1R9B, CTNND2, AC048338.2, TNPO2, EFNA5, TIMP2, NPTXR,
RRP36, MVB12B, RNF139, PNPO, LPIN2, OAZ2, NBEA, TTC3, CAMSAP2, HNRNPA2B1, SLC29A3, SLC7A1, POLE3, COL5A2, CDCA7L, REEP3, GPHRB, UHRF1, DPYSL3, GNB4, ZIC1, VPS72, MRPS7, SLC12A6, SMARCA4,
FGF2, WWP1, ZCCHC24, ACTR1A, GABRB2, PHACTR2, C4orf46, TCF7L2, SEPTIN5, TMSB15B, KNL1, AK3, KANK1, CBFA2T3, RXRA, EIF3B, TMEM70, NFAT5, MORC3, PCSK9, SLC15A4, SRSF7, RDH11, SLC38A7, LEPROTL1,
RIDA, AAK1, OSBPL3, DIDO1, ANKRD52, LRRC8A, STARD13, COL2A1, WDR6, PPP3CA, PHC2, GPHRA, BET1L, STAM2, SLC44A1, MACROD2, ZFHX3, MAP1B, HOXB2, CEP164, HOXA3, TOR1AIP2, WIZ, NFIC, RAB4A,
PTBP1, TSPAN13, MTMR12, SEMA4B, MIEF1, ALS2, TFAP4, ZKSCAN1, PLAG1, DDX6, GAP43, ARL1, TMEM132B, FXYD6, DESI2, DNM3, RLIM, LATS2, STK35, RCBTB1, GATAD2A, ZC3H7B, SEMA6B, CREB3L2, MDFIC,
CCND2, ATP2B2, TRAM2, RMDN3, NF2, DLST, THSD4, EXOC5, TGIF2, CANX, CAND1, VEGFA, NRCAM, SLC39A13, CCP110, RDX, SATB2, UBL3, SATB1, CCN1, RCC2, CAPN5

microRNA: hsa-miR-191-5p
